Compound: nateglinide
Species: Homo sapiens
Database: DSigDB
Evidence: approved drug, ChEMBL activity

Targets (5):
- CYP3A4 (cytochrome P450 family 3 subfamily A member 4)
- CYP2D6 (cytochrome P450 family 2 subfamily D member 6 (gene/pseudogene))
- CYP1A2 (cytochrome P450 family 1 subfamily A member 2)
- CYP2C19 (cytochrome P450 family 2 subfamily C member 19)
- CYP2C9 (cytochrome P450 family 2 subfamily C member 9)
